NAD+ diphosphatase activity
Rattus norvegicus, Gene Ontology annotations

Catalysis of the reaction: NAD+ + H2O = AMP + NMN.

Identifier: GO:0000210
Synonyms: NAD(+) pyrophosphatase activity; NAD+ phosphohydrolase activity; NAD+ pyrophosphatase activity
Parent terms: is a dinucleotide phosphatase activity
Aspect: molecular function
Evidence codes: IBA biological aspect of ancestor; IEA electronic annotation; ISO sequence orthology; ISS sequence or structural similarity

Genes annotated directly (4):
- Enpp5 (ectonucleotide pyrophosphatase/phosphodiesterase family member 5): enables, ISS; IBA; IEA; ISO
- Selenoo (selenoprotein O): enables, ISO
- Nudt13 (nudix hydrolase 13): enables, ISO
- Nudt12 (nudix hydrolase 12): enables, IEA; ISO
